Organism: Homo sapiens
Source: miEAA, miRPathDB GO Biological process mature

microRNAs (7):
hsa-miR-148a-3p, hsa-miR-199a-5p, hsa-miR-9-5p, hsa-miR-296-5p, hsa-miR-30a-3p, hsa-miR-34a-5p, hsa-miR-214-3p

microRNA set: apoptotic process involved in morphogenesis
